Structure: vulB2
Species: Caenorhabditis briggsae
Database: WormBase anatomy annotations
Description: adult vulval toroid cell, B2.
Identifier: WBbt:0006764
Parent terms: is a vulval cell

Genes expressed here (1):
- Cbr-hda-1 (Protein CBR-HDA-1): WBPaper00043890
